# transcription initiation-coupled chromatin remodeling

Organism: Gallus gallus
Source: Gene Ontology annotations
Aspect: biological process
Evidence codes: IBA biological aspect of ancestor; IEA electronic annotation; ISS sequence or structural similarity

An epigenetic mechanism of regulation of gene expression that involves chromatin remodeling to capacitate gene expression by either modifying the chromatin fiber, the nucleosomal histones, or the DNA.

Genes annotated directly (3):
- ATAD2 (ATPase family, AAA domain containing 2): involved in, IBA
- ATAD2B (ATPase family, AAA domain containing 2B): involved in, IBA
- SGF29 (SAGA complex associated factor 29): involved in, ISS

Genes annotated directly: involved in, IEA (18):
N6AMT1, WBP2, ASH2L, KAT7, VPS72, KDM5A, A0A8V0X885, BRD7, ATF2, GLYR1, KMT2A, SMARCB1, ARID5B, RBM14, PRMT3, PHF2, EP300, NOC2L

Further genes annotated to more specific terms (5):
- TET1 (tet methylcytosine dioxygenase 1)
- TET2 (tet methylcytosine dioxygenase 2)
- OGG1 (8-oxoguanine DNA glycosylase)
- AICDA (activation induced cytidine deaminase)
- APOBEC2 (apolipoprotein B mRNA editing enzyme catalytic subunit 2)

Identifier: GO:0045815
Synonyms: chromatin-mediated maintenance of transcription; epigenetic maintenance of chromatin in transcription-competent conformation; maintenance of chromatin in transcription-competent conformation; transciptional initiation-coupled chromatin remodeling; transcription initiation coupled chromatin remodeling; transcription initiation coupled chromatin remodelling
Parent terms: is a positive regulation of gene expression, epigenetic; part of transcription initiation at RNA polymerase II promoter
Child terms with annotated genes: positive regulation of gene expression via chromosomal CpG island demethylation (5)
